Organism: Homo sapiens
Source: Harmonizome dataset TargetScan Predicted Conserved microRNA Targets
Set type: microRNA
Association: target gene-microRNA associations predicted using conserved miRNA seed sequences
Measurement: association by computational motif search

Genes (189):
WBP11, DCTD, C6orf47, CHD6, ATP1B4, INTS10, SRPX2, SH2D1A, KCNC2, ODAPH, ZMYM6, LTN1, SIX5, SPRR3, CNTNAP2, TCHHL1, SMARCA1, GBP3, HSPH1, ZNF689, NEK7, FZD3, SAR1A, SLC9A9, COL4A3,
SLITRK1, EXOG, RAP1B, MTF1, CALM1, DDX52, CBX5, DNAH8, PTPN21, TRDMT1, DNAJB12, TSHZ1, MYO1E, GRM5, FAM217B, BCOR, GFRA1, FMN1, ENOSF1, RORA, UBA1, PDCL, CYB5D1, ARHGEF38, BACH2,
PDCD2, BRWD3, CLIP3, GON7, PFKFB3, SEC23B, CCNG2, ADAMTS9, ZBTB38, GID8, BLOC1S4, ZHX3, PTAR1, GSE1, FOXF1, BMPR1B, CNKSR2, INSIG2, SLC60A1, ORC4, ADO, SLK, RBMS2, STAT6, IGF1R,
C3orf70, ST3GAL4, ELAVL2, WAC, CASK, UCHL5, ZC3H18, PFKM, MCM4, UBP1, CPEB4, DIP2B, MRPS25, MAMLD1, ERCC6L2, FYB2, CDK19, FOSL1, ATP5PB, RNF169, MTX3, CBL, AGPS, MKLN1, TGFBR2,
SEC16A, ACKR4, RAB43, ISY1-RAB43, WBP4, TGIF2, IQSEC1, KDM2A, C5orf47, ASCL1, SHTN1, LRP4, PDK1, BMP7, SMARCC1, NAA25, MCMBP, ZNF250, BMPER, CYP51A1, EIF2S1, ATP2B2, PABIR1, ZBTB11, CPPED1,
SAMTOR, TMEM215, ZNF641, ACVR1C, FOXP2, FAM53A, CPA4, DNAAF9, ARHGAP42, CUX1, KDELR2, COL5A3, RASGRF1, DPYSL2, GPX2, SP1, ENAH, TC2N, ZBTB40, SAMD4A, DPP8, CCDC88A, CCSER2, SLC30A7, ESRRG,
PLCXD3, ZFP90, NFIB, COL4A4, RBM33, ZBTB7A, FAM120C, GNRHR, PTPN3, PHF21A, PALM2AKAP2, DHCR24, UBE2H, RIOX2, BCL2, ZNF516, SP3, TANC2, KLHL5, CCDC6, VPS53, SLC24A2, FGF2, ZC3H12C, CD84,
PURB, LPP, KIAA0232, TOR1AIP2, FAM117B, PAPPA, FGF5, SERBP1, NRK, MTMR3, AGPAT4, ZNF662, CALN1, GABRB3

Set: hsa-miR-651
microRNA 651. microRNAs (miRNAs) are short (20-24 nt) non-coding RNAs that are involved in post-transcriptional regulation of gene expression in multicellular organisms by affecting both the stability and translation of mRNAs. miRNAs are transcribed by RNA polymerase II as part of capped and polyadenylated primary transcripts (pri-miRNAs) that can be either protein-coding or non-coding. The primary transcript is cleaved by the Drosha ribonuclease III enzyme to produce an approximately 70-nt stem-loop precursor miRNA (pre-miRNA), which is further cleaved by the cytoplasmic Dicer ribonuclease to generate the mature miRNA and antisense miRNA star (miRNA*) products. The mature miRNA is incorporated into a RNA-induced silencing complex (RISC), which recognizes target mRNAs through imperfect base pairing with the miRNA and most commonly results in translational inhibition or destabilization of the target mRNA. The RefSeq represents the predicted microRNA stem-loop. [provided by RefSeq, Sep 2009] (NCBI Entrez Gene Database, 723779)
Link: http://www.targetscan.org/cgi-bin/targetscan/vert_70/targetscan.cgi?mirg=hsa-miR-651
